synaptic transmission, cholinergic
Homo sapiens, Gene Ontology annotations

The vesicular release of acetylcholine from a presynapse, across a chemical synapse, the subsequent activation of dopamine receptors at the postsynapse of a target cell (neuron, muscle, or secretory cell) and the effects of this activation on the postsynaptic membrane potential and ionic composition of the postsynaptic cytosol. This process encompasses both spontaneous and evoked release of neurotransmitter and all parts of synaptic vesicle exocytosis. Evoked transmission starts with the arrival of an action potential at the presynapse.

Identifier: GO:0007271
Synonyms: cholinergic synaptic transmission
Parent terms: is a chemical synaptic transmission
Child terms with annotated genes: acetylcholine catabolic process in synaptic cleft (2)
Aspect: biological process
Evidence codes: IBA biological aspect of ancestor; IDA direct assay; IEA electronic annotation; IGI genetic interaction; IMP mutant phenotype; ISS sequence or structural similarity; TAS traceable author statement

Genes annotated directly (14):
- ADORA2A (adenosine A2a receptor): involved in, IEA
- ANXA9 (annexin A9): involved in, IEA
- APOE (apolipoprotein E): involved in, TAS PMID:9622609
- CHRNA10 (cholinergic receptor nicotinic alpha 10 subunit): involved in, TAS PMID:11350119; IBA
- CHRNA3 (cholinergic receptor nicotinic alpha 3 subunit): involved in, ISS; IBA
- CHRNA4 (cholinergic receptor nicotinic alpha 4 subunit): involved in, IDA PMID:17132685; IDA PMID:27698419; IDA PMID:29720657; IDA PMID:38454578; 2 more
- CHRNA7 (cholinergic receptor nicotinic alpha 7 subunit): involved in, IDA PMID:38161283; IBA
- CHRNB1 (cholinergic receptor nicotinic beta 1 subunit): involved in, IMP PMID:8872460; IBA
- CHRNB2 (cholinergic receptor nicotinic beta 2 subunit): involved in, IDA PMID:17132685; IDA PMID:27698419; IDA PMID:29720657; IDA PMID:38161283; 3 more
- CHRNB3 (cholinergic receptor nicotinic beta 3 subunit): involved in, TAS PMID:7690916; IBA
- CHRNB4 (cholinergic receptor nicotinic beta 4 subunit): involved in, TAS PMID:1330682; IBA
- CHRNE (cholinergic receptor nicotinic epsilon subunit): involved in, TAS PMID:8872460; IBA
- NQO1 (NAD(P)H quinone dehydrogenase 1): involved in, TAS PMID:9579781
- RAPSN (receptor associated protein of the synapse): acts upstream of or within, IGI with CHRNA10 PMID:18420419 | involved in, IBA

Genes annotated directly: involved in, IBA (10):
- CHRFAM7A (CHRNA7 (exons 5-10) and FAM7A (exons A-E) fusion)
- CHRNA1 (cholinergic receptor nicotinic alpha 1 subunit)
- CHRNA2 (cholinergic receptor nicotinic alpha 2 subunit)
- CHRNA5 (cholinergic receptor nicotinic alpha 5 subunit)
- CHRNA6 (cholinergic receptor nicotinic alpha 6 subunit)
- CHRNA9 (cholinergic receptor nicotinic alpha 9 subunit)
- CHRND (cholinergic receptor nicotinic delta subunit)
- CHRNG (cholinergic receptor nicotinic gamma subunit)
- RIC3 (RIC3 acetylcholine receptor chaperone)
- SLC5A7 (solute carrier family 5 member 7)

Further genes annotated to more specific terms (2):
- ACHE (acetylcholinesterase (Yt blood group))
- COLQ (collagen like tail subunit of asymmetric acetylcholinesterase)
